Organism: Drosophila melanogaster
Source: FlyEnrichr library GO Biological Process GeneRIF Predicted zscore
Set type: genes predicted for the term from their co-expression with genes already linked to it

Genes (47):
- woc (without children)
- Nup153 (Nucleoporin 153kD)
- Bap170 (Brahma associated protein 170kD)
- krimp (krimper)
- PolH (DNA polymerase eta)
- Klp10A (Kinesin-like protein at 10A)
- Cenp-C (Centromeric protein-C)
- Sym (Symplekin)
- Mgtor (Megator)
- Iswi (Imitation SWI)
- bin3 (bicoid-interacting protein 3)
- Nup98-96 (Nucleoporin 98-96kD)
- Ge-1 (Ge-1)
- mus101 (mutagen-sensitive 101)
- rig (rigor mortis)
- SMC1 (Structural maintenance of chromosomes 1)
- cnk (connector enhancer of ksr)
- Hira (hira)
- feo (fascetto)
- l(3)mbt (lethal (3) malignant brain tumor)
- pav (pavarotti)
- Nup358 (Nucleoporin 358kD)
- Dcr-1 (Dicer-1)
- Klp61F (Kinesin-like protein at 61F)
- Su(z)12 (Su(z)12)
- emb (embargoed)
- mld (molting defective)
- hyd (hyperplastic discs)
- mei-41 (meiotic 41)
- msk (moleskin)
- Bub1 (Bub1 kinase)
- Spc105R (Spc105-related)
- pds5 (precocious dissociation of sisters 5)
- Naa15-16 (N(alpha)-acetyltransferase 15/16)
- pcm (pacman)
- TER94 (Transitional endoplasmic reticulum 94)
- Nup154 (Nucleoporin 154kD)
- scny (scrawny)
- rod (rough deal)
- scra (scraps)
- cmet (CENP-meta)
- snama (something that sticks like glue)
- Rbf (Retinoblastoma-family protein)
- mu2 (mutator 2)
- Blm (Bloom syndrome helicase)
- msps (mini spindles)
- Nup214 (Nucleoporin 214kD)

Gene list: centrosome separation (GO:0051299)
